# HIVEP2 (HIVEP zinc finger 2)

Organism: Homo sapiens
Source: ChEA3, GTEx co-expression library
Content: the 300 genes whose expression follows the factor's most closely across GTEx samples

Co-expressed genes (300):
ZNF25, BRMS1L, AAK1, MAPK9, GABRB2, CNKSR2, LINC01963, ATP2B2, PPP3CB, BCL7A, RBFOX1, OPCML, SCN2B, HTR5A-AS1, TRIM23, CAMSAP2, DLGAP1, PWAR6, TERF2, SMIM13, SV2B, TTC7B, CALM1, SNAP25, ADD2,
MYO5A, RTN1, PAK5, RGS7BP, ADCY1, SLC12A5, GABRA1, PCDHGA9, B4GALNT1, CLVS1, ANK2, ATP2B3, KCNA1, MYT1L, POU6F1, KIAA1549L, MICU3, OLFM3, CACNB4, BEND6, GPRASP3, CAMTA1, MAPT, SNAP91, GPR158,
HTR5A, GLRB, KIF1B, IQSEC2, RGS7, ANKRD13C, OIP5-AS1, YWHAG, SLC4A10, BSN, UBE2QL1, SH3GL2, WDR7, HACE1, KRT222, NAP1L2, STXBP1, KLC1, HOMER1, MAGEE1, HECW1, DIRAS2, NKIRAS1, NMNAT2, ATP6V1G2,
DNM1, ZFYVE9, SV2A, PFN2, ACTL6B, CAMK2B, PHYHIP, KCNH1, KRTCAP2, LHFPL4, RIMS1, CACNG2, SYT1, FBXL17, KCNA2, KCNT1, SYT3, CNTNAP1, AMIGO1, FRRS1L, BRINP1, GABRG2, KCTD8, NDST3, TUBGCP4,
CHM, SVOP, STX1B, KRTAP5-AS1, FAM234B, NAPB, AGAP2, CCSAP, RAB15, CDH10, UBQLN2, RPH3A, KCND2, CDK14, BOLA3-DT, TRAPPC6B, EFR3B, SAMD14, PPP1R3F, CLVS2, PSD3, PCDHGC4, FAM131A, PPP3R1, GARNL3,
CDK5R1, LINC00641, VSNL1, STXBP5L, SGTB, ENO2, DSTYK, MOAP1, LZTS3, KIF3C, MAP1B, CPLX2, GPHN, LRRTM2, FTO, MLLT11, MTMR7, FAM131B, GRIN2A, TSPYL1, KCNJ9, ATP6V0A1, AMPH, ARHGEF9, SEPTIN3,
RAB3A, PRKCE, NUDCD3, KLC2, SYNJ1, HPCAL4, SNAP25-AS1, UNC13A, BTBD8, ADAM22, GRIA2, SCN8A, TMEM151B, GSTK1, PCDHA5, MAGEE2, GABBR2, PKNOX2, GNG3, MAP2K1, DYNC1I1, PRNP, KCNIP4, FRMPD4, SULT4A1,
SYP, SLC35F3, ARHGAP44, RNF11, SCAMP5, NKRF, KCNQ2, CELF4, AMER3, PRRT1, SYNGR1, CHRNB2, BMERB1, DUSP8, RIT2, SLC6A17, GPM6A, GPR137C, ATP9A, KCNQ5, PREPL, RIPPLY2, KIAA0513, SCN2A, CDH22,
CLSTN1, RAPGEF4-AS1, PTPRR, CALN1, NFIX, TMEM240, FBXW11, GNB5, RASGRF1, DNM1L, ADGRB3, SCAMP1, POLR3F, DNM3, AP4S1, ANKRD34C-AS1, SGIP1, CCDC177, FAM171A2, UBE2V2, MAP2K4, GDAP1L1, NALCN, SPTBN4, CDH18,
PPM1H, CA10, VN1R1, UNC5A, FBXO11, LINC02693, PDZD4, RER1, IQSEC3, ATL1, TP53I13, DLG4, SBK1, RALYL, CLASP2, CNRIP1, UNC13C, NDRG3, GRM1, AASDHPPT, SERF2, MIR124-2HG, TRIM9, RIMS3, NSF,
PGM2L1, TAGLN3, MZT1, SYT4, B4GALT6, ARK2C, GRIN1, PELI3, SMIM8, PACSIN1, CEND1, RPS6KL1, DYNC2I2, SCN1B, NEURL1, CA11, STMN2, HCN1, LRRTM3, COMMD4, HDAC1, CGREF1, PPP3CA, ANKRD34C, FBXO41,
PRMT8, SYN2, YWHAH, WDR47, DENND5B, RIMKLA, BAG4, FAM241B, TMBIM4, TRAF3IP2-AS1, PCNX2, C11orf87, C1orf216, KCNJ3, NOS1AP, RAB6A, JPH4, DGCR5, TOGARAM1, R3HDM1, EIF4E1B, LINC02389, SSTR2, ZBTB41, TSPAN7
